microRNA set: Rho GDP-dissociation inhibitor binding (GO:0051022)
Species: Rattus norvegicus
Database: miEAA, GO Annotations indirect mature

microRNAs (4):
rno-miR-133a-5p, rno-miR-141-3p, rno-miR-1-3p, rno-miR-124-3p
